Organism: Bos taurus
Source: Gene Ontology annotations
Aspect: biological process
Evidence codes: IEA electronic annotation

Genes annotated directly (1):
- EFEMP1 (EGF containing fibulin extracellular matrix protein 1): involved in, IEA

GO term: post-embryonic eye morphogenesis
The process, occurring after embryonic development, by which the anatomical structures of the eye are generated and organized. The eye is the organ of sight.
Identifier: GO:0048050
Parent terms: is a eye morphogenesis
